Organism: Drosophila melanogaster
Source: Gene Ontology annotations
Aspect: molecular function
Evidence codes: IBA biological aspect of ancestor; IDA direct assay; ISS sequence or structural similarity

Genes annotated directly (3):
- EndoG: enables, IDA PMID:19129189
- mre11 (meiotic recombination 11): enables, IBA
- Ude (Uracil-DNA degrading factor): enables, IDA PMID:17306761

Genes annotated directly: enables, ISS (12):
CG12917, CG14062, CG14118, CG14120, CG33346, CG3819, CG6839, Sid, Tengl1, Tengl2, Tengl3, Tengl4

Further genes annotated to more specific terms (2):
- mei-9 (meiotic 9)
- Tudor-SN (Tudor staphylococcal nuclease)

GO term: single-stranded DNA endonuclease activity
Catalysis of the hydrolysis of ester linkages within a single-stranded deoxyribonucleic acid molecule by creating internal breaks.
Identifier: GO:0000014
Synonyms: single-stranded DNA endodeoxyribonuclease activity
Parent terms: is a DNA endonuclease activity; is a hydrolase activity, acting on ester bonds
Child terms with annotated genes: 3' overhang single-stranded DNA endonuclease activity (2)
